Organism: Xenopus laevis
Source: Gene Ontology annotations
Aspect: biological process
Evidence codes: IEA electronic annotation

Genes annotated directly (2):
- comt.2.S (catechol-O-methyltransferase gene 2 S homeolog): acts upstream of or within, IEA
- comt.S (catechol-O-methyltransferase S homeolog): acts upstream of or within, IEA

GO term: catecholamine catabolic process
The chemical reactions and pathways resulting in the breakdown of any of a group of physiologically important biogenic amines that possess a catechol (3,4-dihydroxyphenyl) nucleus and are derivatives of 3,4-dihydroxyphenylethylamine.
Identifier: GO:0042424
Synonyms: catecholamine breakdown; catecholamine catabolism; catecholamine degradation
Parent terms: is a catecholamine metabolic process; is a catechol-containing compound catabolic process; is a biogenic amine catabolic process
